Organism: Homo sapiens
Source: ChEA3 tissue library, breast
Content: genes co-expressed with the factor in samples of this tissue

Co-expressed genes (299):
ZNF443, ZNF28, ORC2, ZNF596, ZNF253, GTPBP10, LCA5L, TSSC2, CD160, ZNF433, CLUHP5, ZNF791, ZNF250, ZNF726, ENPP6, FUT1, ZNF254, DPY19L3, ATF7IP2, ZNF564, PHLPP2, ZNF823, SLC22A20P, SLC25A15P4, ZNF700,
POLR2D, TAF8, TAS2R43, HAMP, FAM221A, SUGT1P3, MCM10, AC026248.1, AC114812.9, MCM9, TBPL2, INIP, METTL2A, ZNF761, ZNF627, ZNF100, ZNF468, AIMP1P1, ZNF708, CLUHP10, RP5-961K14.2, SEC11A, ATP6V1G1P7, DNAJA1P6, AP000641.1,
OR9I3P, SPIN2A, PABIR3, IL4, RP11-429P3.2, NCR2, RP11-673D15.8, AKR1B1P8, DHRS4L2, RP11-641C17.2, RP11-688D15.2, LMNTD1, RP11-79P5.10, ZNF725P, RP5-935K16.2, ECD, GAB4, RPS7P9, ZNF847P, SEPSECS, RP11-33B1.1, DHRS4, RIPK3, AP000936.5, MAS1LP1,
NDUFA5P9, MRPL50P1, RP11-193H5.9, XXBAC-BPG13B8.11, AE000659.41, CSNK1A1P3, TRAV15, AC004854.5, FRG2EP, OR2L8, PTP4A1P7, AC073135.3, UPRT, CT476828.11, CT476828.22, KRT18P33, NAP1L6P, HNRNPA3P12, OR56A4, H4C16, BOLA2P2, CTD-2192J16.17, RP11-307A17.2, AL137860.1, TYW5,
ZNF772, GPHRA, ZNF14, ZNF483, KICS2, KRT18P37, AC079448.1, AC136289.1, RP3-509I19.1, RP11-301G23.1, ZNF724, RNF11P2, RTN3P1, SYF2P2, KRT18P6, RP11-616M22.10, RP11-270F18.2, ZFP30, AMDHD1, RIMS2, FNBP4, SPIN2B, TOGARAM1, BBS5, RP11-403P17.5,
SCN10A, TUNAR, ESRRAP2, HSCB, ARMS2, OR10D4P, RP11-193H5.7, C2CD3, C1QA, FBLN7, FRG2C, CTC-539A10.7, FRG2B, KRT18P51, RNGTTP1, AC136352.3, AP006285.1, AP006285.2, MPHOSPH9, VPS33B, CHCHD3P2, RP11-170L3.7, GPR139, ZNF682, ZBTB37,
ST13P15, ZNF681, PLD6, CFAP97D1, HNMT, AF013593.1, CTA-242H14.1, MORN4, TAS2R30, MSANTD1, HMGN2P11, KRT18P7, ZNF525, FUNDC2, ZNF329, OR5AP2, ZNF138, DZIP3, RP11-551L14.4, RNASE10, TIMM23B, ZNF736, HEMK2, GAPDHP50, TSLIG3C,
NKAPP1, CCDC186, RP4-701O16.5, ZNF623, TBC1D24, MAGEB6, DEPDC4, SPICE1, RP5-1198O20.5, INTS8, ZNF321P, RARRES2P11, WDR5B, RP11-365F18.3, RRAS, ALOX15, ZNF765, TCP11L2, AC009060.2, COA5, RP11-359H18.2, ARX, MTCYBP14, RP11-629O4.1, ZNF567,
PNLIP, ZNF487, ZNF675, CTD-2554C21.2, OPRD1, LRRC34, TRMT2B, ZNF625, ZNG1E, BRWD1, AKAP5, C20orf144, SLC30A5, UTS2B, EFL1P1, ZNF85, RP11-115P21.1, RARRES2P10, DTNA, ZNF397, AC078899.3, ASB11, GTF2H2, DTWD2, RANBP17,
CTD-2568A17.1, POTEH, ZFYVE16, ARSG, RP11-57B24.1, KCTD18, RNF115, SMIM8, PADI6, CPSF4, ZNF816, CCDC125, CCDC170, RP11-114G11.3, USP6, ZNF273, CA14, GOLGA2P5, ZNF84, BAGE2, USP37, DHODH, PAPOLG, MAPKAPK5, NUP35,
CH17-164J11.1, EML1, MYB, HTR7P1, TMEM116, CATSPERB, METTL6, SLC12A2, BRIP1, PEX13, ZNF43, ZNF723, SLC71A3P, GIMAP1, ZFP1, LINC02210, KRT31, WDR59, MED13, TRIQK, RPS6KB1, ZNF680, THAP6, RP11-763B22.11, APPBP2,
SPPL2A, ZNF140, HSPE1P27, P2RX4, ACBD7, PRDM6, NRXN3, INSL6, PLA2G4C, VMP1, RP11-757O6.6, RP11-820K3.3, DRGX, USP9YP14, GUSBP1, FANCD2, DLEU1, HAUS3, ZFP62, FAM178B, GEN1, ZNF619, INTS2, RANP4

Transcription factor: ZNF799 (zinc finger protein 799)
